Set: MP_DECREASED_GASTROCNEMIUS_WEIGHT
Species: Mus musculus
Database: MSigDB 2026.2.Mm, Mammalian Phenotype Ontology
Description: reduction in the weight of the two-headed large muscle of the posterior portion of the lower hindleg, the most superficial of the calf muscles
Exact source: MP:0009422

Members (14):
- Zfp106 (zinc finger protein 106)
- Lncpint (long non-protein coding RNA, Trp53 induced transcript)
- Hottip (Hoxa distal transcript antisense RNA)
- Myoz1 (myozenin 1)
- Hacd1 (3-hydroxyacyl-CoA dehydratase 1)
- Plaat1 (phospholipase A and acyltransferase 1)
- Stim1 (stromal interaction molecule 1)
- Fst (follistatin)
- Slc4a4 (solute carrier family 4 (anion exchanger), member 4)
- Mtm1 (X-linked myotubular myopathy gene 1)
- Plaat3 (phospholipase A and acyltransferase 3)
- Selenon (selenoprotein N)
- Ppargc1a (peroxisome proliferative activated receptor, gamma, coactivator 1 alpha)
- Sacs (sacsin)
